# Chromosome 7 monosomy

Organism: Homo sapiens
Source: Enrichr library Rare Diseases AutoRIF Gene Lists
Set type: genes associated with a disease
Resource: https://amp.pharm.mssm.edu/geneshot/

Genes (159):
DOCK4, COL1A2, HTR5A, LIMK1, MECOM, AHR, FERD3L, EGFR, MAGI2, SGCE, TWIST1, SETBP1, BUD23, DCC, PTPN11, PGP, HMGA1, CCM2, HOXA3, POR, TAT, KY, EPO, FGF3, CD40,
TP53, SNX13, ELN, MYOD1, SCT, VIP, HOXA13, SRPK2, GATA2, CHAT, FGG, CD5, KIAA1549, STS, BRAF, SKI, CD14, BAZ1B, FKBP6, CD19, MGMT, CD2, MIB1, AMACR, HMGA2,
RARS1, CLDN3, CYP1A1, SF3B1, RAN, CSF3R, VHL, CD34, KRAS, BCR, DLX5, ERBB2, MYB, PCNA, DYNC2I1, ASNS, ASXL1, FOXP2, MICB, CUX1, FLT3, BCL7B, MOK, GAN, CD4,
RANBP2, IDH2, TET2, PGAM2, PTEN, POLR1F, FES, SHH, MOS, RFC2, ALK, RB1, ARSA, CD79A, SAMD9, DLX6, EGR1, HDAC9, HIP1, EFS, GCK, MNX1, SEM1, CNTNAP2, MYC,
NOBOX, GTF2I, BCL6, GUSB, CD38, GLI3, F2, NRAS, LHFPL3, RINT1, YWHAG, CDKN2A, WT1, BAD, STAT3, ABL1, DNMT3A, VIPR2, NF1, KIT, MARCO, PDGFA, AFP, RUNX1, MDFIC,
CYP1A2, EN2, CBL, STX1A, CFTR, TERT, EZH2, PTER, ETV6, GTF2IRD1, SAMD9L, U2AF1, PML, INS, MKI67, CD22, BCL2, IKZF1, CD7, IGF2, HBB, IDH1, NPM1, CISH, MAK,
GTF2IRD2, MX1, EGF, HRAS, JAK2, FAS, PRCC, MBP, CD33
